# insulin processing

Organism: Caenorhabditis elegans
Source: Gene Ontology annotations
Aspect: biological process
Evidence codes: IMP mutant phenotype

The formation of mature insulin by proteolysis of the precursor preproinsulin. The signal sequence is first cleaved from preproinsulin to form proinsulin; proinsulin is then cleaved to release the C peptide, leaving the A and B chains of mature insulin linked by disulfide bridges.

Genes annotated directly (2):
- egl-3 (Neuroendocrine convertase 2): involved in, IMP PMID:23665919; IMP PMID:24671950
- kpc-1 (Furin-like protease kpc-1): involved in, IMP PMID:24671950

Identifier: GO:0030070
Parent terms: is a peptide hormone processing; is a insulin metabolic process
